Relations of Homo sapiens CD3G in curated interaction databases, through Pathway Commons

CD3G interacts with CD3E (IntAct/BioGRID) [PMID 2138083, 9582308, 20890284]; EMP1 (IntAct/BioGRID) [PMID 32296183]; FYN (BioGRID) [PMID 16888650]; GRB2 (BioGRID) [PMID 8647168]; HKDC1 (BioGRID) [PMID 33961781]; KTN1 (IntAct/BioGRID) [PMID 32296183]; LAT (IntAct/BioGRID) [PMID 32296183]; LMBR1 (BioGRID) [PMID 33961781]; MAL (IntAct/BioGRID) [PMID 32296183]; NR3C1 (BioGRID) [PMID 16888650]; PIK3R1 (BioGRID) [PMID 8647168]; PMP22 (IntAct/BioGRID) [PMID 32296183]; SHC1 (BioGRID) [PMID 8647168]; TMEM186 (BioGRID) [PMID 33961781]; TMEM19 (IntAct/BioGRID) [PMID 32296183]; TMEM203 (IntAct/BioGRID) [PMID 32296183]; TMEM262 (IntAct/BioGRID) [PMID 32296183]; TMEM54 (IntAct/BioGRID) [PMID 32296183]; ZAP70 (BioGRID) [PMID 8647168, 30863395].
CD3G is in a complex with CD247 (IntAct) [PMID 14681455, 15343367, 16418397, 23348415, 28920588, 29789755 and 2 more]; CD3D (IntAct) [PMID 14681455, 15343367, 29789755, 31461748]; CD3E (IntAct) [PMID 14681455, 15343367, 16418397, 23348415, 28920588, 29789755 and 2 more]; TRAC (IntAct) [PMID 14681455, 15343367, 29789755, 31461748]; TRBC1 (IntAct) [PMID 14681455, 15343367, 29789755, 31461748]; TRBC2 (IntAct) [PMID 14681455, 29789755, 31461748]; TRDC (IntAct) [PMID 14681455, 16418397, 23348415, 28920588, 30976362, 31461748]; TRGC1 (IntAct) [PMID 14681455, 16418397, 23348415, 28920588, 30976362, 31461748]; TRGC2 (IntAct) [PMID 14681455, 16418397, 23348415, 28920588, 30976362, 31461748].